Organism: Homo sapiens
Source: Gene Ontology annotations
Aspect: molecular function
Evidence codes: IDA direct assay; TAS traceable author statement

Genes annotated directly (3):
- CLN3 (CLN3 lysosomal/endosomal transmembrane protein, battenin): enables, TAS
- GLTP: enables, IDA PMID:15329726; TAS
- PLEKHA8 (pleckstrin homology domain containing A8): enables, IDA PMID:17687330

Further genes annotated to more specific terms (1):
PLTP

GO term: glycolipid transfer activity
Removes a glycolipid from a membrane or a monolayer lipid particle, transports it through the aqueous phase while protected in a hydrophobic pocket, and brings it to an acceptor membrane or lipid particle. A glycolipid is a compound usually containing 1-4 linked monosaccharide residues joined by a glycosyl linkage to a lipid.
Identifier: GO:0017089
Synonyms: glycolipid carrier activity
Parent terms: is a lipid transfer activity
Child terms with annotated genes: cerebroside transfer activity (2)
